# factor vii

Organism: Homo sapiens
Source: Harmonizome dataset GAD Gene-Disease Associations
Set type: disease
Association: gene-disease associations curated from genetic association studies
Measurement: genetic association by data aggregation from genome-wide association and other genetic association studies

Genes (8):
- ACBD6 (acyl-CoA binding domain containing 6)
- ERBB4 (erb-b2 receptor tyrosine kinase 4)
- F10 (coagulation factor X)
- F7 (coagulation factor VII)
- LMX1A (LIM homeobox transcription factor 1 alpha)
- MCF2L (MCF.2 cell line derived transforming sequence like)
- PROZ (protein Z, vitamin K dependent plasma glycoprotein)
- SHISA2 (shisa family member 2)
